# formate-tetrahydrofolate ligase activity

Organism: Candidozyma auris
Source: Gene Ontology annotations
Aspect: molecular function
Evidence codes: IEA electronic annotation

Catalysis of the reaction: ATP + formate + tetrahydrofolate = ADP + phosphate + 10-formyltetrahydrofolate.

Genes annotated directly (3):
- B9J08_002677: enables, IEA
- CJI97_002730: enables, IEA
- CJI97_005207: enables, IEA

Identifier: GO:0004329
Synonyms: 10-formyl-THF synthetase activity
Parent terms: is a ligase activity, forming carbon-nitrogen bonds
